# abnormal cell nucleus morphology

Organism: Mus musculus
Source: Mouse Genome Informatics, Mammalian Phenotype annotations of single-gene genotypes

any structural anomaly of a membrane-bounded organelle of eukaryotic cells in which chromosomes are housed and replicated; in most cells, the nucleus contains all of the cell's chromosomes except the organellar chromosomes, and is the site of RNA synthesis and processing, but in some species, or in specialized cell types, RNA metabolism or DNA replication may be absent

Genes whose perturbation gives this phenotype (59):
- Abraxas1 (BRCA1 A complex subunit): Abraxas1<tm1.1Bwng>/Abraxas1<tm1.1Bwng> PMID:25066119
- Abraxas2 (BRISC complex subunit): Abraxas2<tm1.2Bwng>/Abraxas2<tm1.2Bwng> PMID:28860160
- Aurka (aurora kinase A): Aurka<tm1.2Sbsn>/Aurka<tm1.2Sbsn> PMID:18345035
- Aurkb (aurora kinase B): Aurkb<tm1.1Mama>/Aurkb<tm1.1Mama> PMID:21613325
- Birc5 (baculoviral IAP repeat-containing 5): Birc5<tm1Vaux>/Birc5<tm1Vaux> PMID:11084331
- Borcs6 (BLOC-1 related complex subunit 6): Borcs6<tm1.1(KOMP)Vlcg>/Borcs6<tm1.1(KOMP)Vlcg> PMID:35726782
- Bub3 (BUB3 mitotic checkpoint protein): Bub3<tm1Khac>/Bub3<tm1Khac> PMID:10995385
- Cdca8 (cell division cycle associated 8): Cdca8<tm1Tatn>/Cdca8<tm1Tatn> PMID:18337066
- Cdk1 (cyclin dependent kinase 1): Cdk1<tm2.2Kald>/Cdk1<tm2.2Kald> PMID:22355113
- Cdk5rap2 (CDK5 regulatory subunit associated protein 2): Cdk5rap2<Gt(RRF465)Byg>/Cdk5rap2<Gt(RRF465)Byg> PMID:20627074
- Cenpa (centromere protein A): Cenpa<tm2Khac>/Cenpa<tm2Khac> PMID:12906131
- Cenpc1 (centromere protein C1): Cenpc1<tm1Khac>/Cenpc1<tm1Khac> PMID:9448298
- Cep135 (centrosomal protein 135): Cep135<em2Mama>/Cep135<em2Mama> PMID:34237032
- Cep290 (centrosomal protein 290): Cep290<Gt(CC0582)Wtsi>/Cep290<Gt(CC0582)Wtsi> PMID:26301811
- Chaf1a (chromatin assembly factor 1, subunit A): Chaf1a<tm1Ger>/Chaf1a<tm1Ger> PMID:17083276
- Chchd10 (coiled-coil-helix-coiled-coil-helix domain containing 10): Chchd10<em8Lutzy>/Chchd10<+> PMID:30877432
- Chek1 (checkpoint kinase 1): Chek1<tm1Mkt>/Chek1<tm1Mkt> PMID:10859163
- Dnase1l2 (deoxyribonuclease 1-like 2): Dnase1l2<tm1Eckh>/Dnase1l2<tm1Eckh> PMID:21307874
- Epb41l5 (erythrocyte membrane protein band 4.1 like 5): Epb41l5<lulu>/Epb41l5<lulu> PMID:17507402
- Ercc1 (excision repair cross-complementing rodent repair deficiency, complementation group 1): Ercc1<tm1Dwm>/Ercc1<tm1Dwm> PMID:8275084
- Ercc6l (excision repair cross-complementing rodent repair deficiency complementation group 6 like): Ercc6l<tm1.2Ajlc>/Y PMID:30232008; Ercc6l<tm1.2Ajlc>/Ercc6l<+> PMID:30232008
- Espl1 (extra spindle pole bodies 1, separase): Espl1<tm1.2Tno>/Espl1<tm1.2Tno> PMID:16533944
- Ewsr1 (Ewing sarcoma breakpoint region 1): Ewsr1<tm1Sblee>/Ewsr1<tm1Sblee> PMID:17415412
- Fan1 (FANCD2/FANCI-associated nuclease 1): Fan1<tm1d(KOMP)Wtsi>/Fan1<tm1d(KOMP)Wtsi> PMID:26980189; Fan1<em1Mem>/Fan1<em1Mem> PMID:32876667; Fan1<em2Mem>/Fan1<em2Mem> PMID:32876667
- Gadd45a (growth arrest and DNA-damage-inducible 45 alpha): Gadd45a<tm1Ajf>/Gadd45a<tm1Ajf> PMID:10508513
- Gmcl1 (germ cell-less, spermatogenesis associated 1): Gmcl1<tm1Nkn>/Gmcl1<tm1Nkn> PMID:12556490; Gmcl1<Gt(OST6847)Lex>/Gmcl1<Gt(OST6847)Lex> PMID:12556490
- Gmnn (geminin): Gmnn<tm1Nyma>/Gmnn<tm1Nyma> PMID:17054725; Gmnn<Gt(XT0615)Wtsi>/Gmnn<Gt(XT0615)Wtsi> PMID:16847348
- H3f3b (H3.3 histone B): H3f3b<tm1.1Psk>/H3f3b<tm1.1Psk> PMID:23570311
- Htt (huntingtin): Htt<tm3Szi>/Htt<tm3Szi> PMID:16403806
- Krt17 (keratin 17): Krt17<em1Cou>/Krt17<em1Cou> PMID:33008845
- Lats2 (large tumor suppressor 2): Lats2<tm1Noj>/Lats2<tm1Noj> PMID:17478426
- Lbr (lamin B receptor): Lbr<ic>/Lbr<ic> PMID:1101484; Lbr<ic>/Lbr<+> PMID:1101484; Lbr<ic-J>/Lbr<ic-J> PMID:12490533; 1 more
- Lemd3 (LEM domain containing 3): Lemd3<Gt(XST167)Byg>/Lemd3<Gt(XST167)Byg> PMID:16943282
- Lmna (lamin A): Lmna<tm1Stw>/Lmna<tm1Stw> PMID:10579712; Lmna<tm2Stw>/Lmna<tm2Stw> PMID:12748643; Lmna<tm1Stw>/Lmna<+> PMID:10579712; 15 more
- Lmnb1 (lamin B1): Lmnb1<Gt(XA130)Byg>/Lmnb1<Gt(XA130)Byg> PMID:15232008; Lmnb1<tm2Sgy>/Lmnb1<tm2Sgy> PMID:23650370
- Mcm2 (minichromosome maintenance complex component 2): Mcm2<tm1(cre/ERT2)Scpr>/Mcm2<tm1(cre/ERT2)Scpr> PMID:17717065
- Mcm4 (minichromosome maintenance complex component 4): Mcm4<chaos3>/Mcm4<+> PMID:17143284; Mcm4<chaos3>/Mcm4<chaos3> PMID:17143284
- Mcm8 (minichromosome maintenance 8 homologous recombination repair factor): Mcm8<tm1.1Geno>/Mcm8<tm1.1Geno> PMID:22771120
- Mcm9 (minichromosome maintenance 9 homologous recombination repair factor): Mcm9<tm1.1Geno>/Mcm9<tm1.1Geno> PMID:22771120
- Mecp2 (methyl CpG binding protein 2): Mecp2<tm1Hzo>/Y PMID:12160743
- Neat1 (nuclear paraspeckle assembly transcript 1 (non-protein coding)): Neat1<tm1.1Shna>/Neat1<tm1.1Shna> PMID:21444682
- Nsmce2 (NSE2/MMS21 homolog, SMC5-SMC6 complex SUMO ligase): Nsmce2<Gt(AA0032)Wtsi>/Nsmce2<Gt(AA0032)Wtsi> PMID:26443207; Nsmce2<Gt(AA0032)Wtsi>/Nsmce2<+> PMID:26443207
- Pds5b (PDS5 cohesin associated factor B): Pds5b<tm1.2Alos>/Pds5b<tm1.2Alos> PMID:24141881
- Pfn1 (profilin 1): Pfn1<tm1Fgi>/Pfn1<+> PMID:36599901
- Pik3r2 (phosphoinositide-3-kinase regulatory subunit 2): Pik3r2<em1Gldn>/Pik3r2<em1Gldn> PMID:32856318
- Plpp7 (phospholipid phosphatase 7 (inactive)): Plpp7<em1Eno>/Plpp7<em1Eno> PMID:33514739
- Rab10 (RAB10, member RAS oncogene family): Rab10<tm1Tax>/Rab10<tm1Tax> PMID:25860786
- Rbm19 (RNA binding motif protein 19): Rbm19<Gt(XC768)Byg>/Rbm19<Gt(XC768)Byg> PMID:19087264
- Rmp64 (ribonuclease MRP subunit p64): Nepro<tm1Tets>/Nepro<tm1Tets> PMID:26178919
- Rnf43 (ring finger protein 43): Rnf43<em2Mage>/Rnf43<em2Mage> PMID:30884828
- Sprtn (SprT-like N-terminal domain): Sprtn<tm1Yjm>/Sprtn<tm1.2Yjm> PMID:25501849
- Syne2 (spectrin repeat containing, nuclear envelope 2): Syne2<tm1Ngl>/Syne2<tm1Ngl> PMID:18477613; Syne2<cpfl8>/Syne2<cpfl8> PMID:26066746
- Tdp2 (tyrosyl-DNA phosphodiesterase 2): Tdp2<tm1.1Huy>/Tdp2<tm1.1Huy> PMID:23505375
- Tgfbi (transforming growth factor, beta induced): Tgfbi<tm1Zhao>/Tgfbi<tm1Zhao> PMID:19117985
- Tor1a (torsin family 1, member A (torsin A)): Tor1a<tm1Wtd>/Tor1a<tm1Wtd> PMID:16364897; Tor1a<tm1Wtd>/Tor1a<+> PMID:16364897; Tor1a<tm2Wtd>/Tor1a<tm2Wtd> PMID:16364897; 4 more
- Tor1aip1 (torsin A interacting protein 1): Tor1aip1<Gt(GST004691)Lex>/Tor1aip1<Gt(GST004691)Lex> PMID:20457914
- Ttyh1 (tweety family member 1): Ttyh1<tm1Tohe>/Ttyh1<tm1Tohe> PMID:20568244
- Tyr (tyrosinase): Tyr<c-25H>/Tyr<c-25H> PMID:521742
- Zmpste24 (zinc metallopeptidase, STE24): Zmpste24<tm1Sgy>/Zmpste24<tm1Sgy> PMID:15608054

Further genes annotated to more specific terms (173):
Acrbp, Actl7b, Ada, Agfg1, Ankrd31, Anp32b, Apc, Arhgap1, Atad5, Atm, AU040320, Aurkc, Bmi1, Brca1, Brca2, Brip1, Btrc, Bub1, Bub1b, Ccdc136, Ccdc157, Ccdc38, Ccdc42, Ccdc87, Ccp110,
Cdc14a, Cdc20, Cdc25a, Cdkn1a, Cdx2, Cep131, Cep55, Cep57, Cep63, Cep72, Cetn1, Chek2, Coil, Col1a1, Csnk2a2, Ctc1, Ctnnd1, Daxx, Dcaf17, Dclre1a, Ddx11, Dguok, Dido1, Dkc1, Dlec1,
Dna2, Dot1l, Emg1, Ercc4, Fanca, Fancc, Fancf, Fbxo24, Fen1, Fhl5, Fmr1, Fshr, Fus, Fzr1, Galnt3, Gata1, Glrx3, Golga2, Gopc, Gpx5, Grn, H1f7, Hdac8, Hells, Henmt1,
Hipk4, Hook1, Hormad1, Hus1, Ica1l, Iqcg, Kat6a, Kat8, Katnb1, Kif22, Klf14, Kmt2e, Lztfl1, Mad1l1, Mad2l1, Mad2l1bp, Map9, Mbd1, Mcph1, Nabp2, Nectin2, Neil2, Nek7, Nipbl, Noc3l,
Oga, Parp11, Pdcl2, Pelo, Pfn3, Pfn4, Pick1, Pif1, Pinx1, Plk1, Plk3, Pml, Pold3, Polr1b, Pot1a, Prm2, Ptpn11, Rad21l, Rad54l, Rae1, Ranbp2, Rb1, Recql, repro2, repro3,
Rimbp3, Rpl38, Rtel1, scb, Sec23ip, Septin12, Sgo1, Sirt1, Sirt2, Slc4a1, Slc9a8, Slx4, Spag17, Spag4, Spart, Spast, Spata46, Spdya, Spem2, Spi1, Spmap2, Stag1, Styxl1, Sumo1, swm2,
Swsap1, t, Tent5c, Terc, Tert, Tinf2, Tm9sf5, Tnp1, Tnp2, Top3b, Topors, Tpx2, Trim24, Trp53, Trp53bp1, Trp63, Trp73, Ube2b, Usp44, Vcpip1, Vps13b, Zpbp, Zpr1

Identifier: MP:0003111
Synonyms: abnormal nuclear compartment morphology
Parent terms: is a abnormal intracellular organelle morphology
Child terms with annotated genes: abnormal chromosome morphology (116); abnormal cell nucleus count (18); abnormal nucleolus morphology (4); abnormal PML bodies (2); abnormal Cajal body morphology (2); abnormal nuclear lamina morphology (2); abnormal sperm nucleus morphology (62); abnormal cell nucleus size (5)
